Lake Et al.Science.In6:Brain
Homo sapiens, Enrichr library CellMarker Augmented 2021

Set type: marker genes of a cell type
Resource: http://biocc.hrbmu.edu.cn/CellMarker/

Genes (100):
HDAC11, MYL3, CST3, TNNC2, GAS2L1, TSPAN9, PDK4, COBL, ABCC8, LRP3, MVB12B, SMTNL2, DAGLA, MAFB, SORT1, SCN1B, LRRC38, RNF208, OLFM1, TLE1, GSN, CHRD, RAI2, CLU, PNKD,
CTDSPL, RHOBTB1, MAPRE3, PPP1R1A, ABLIM2, IGF2, MIR1199, FAM20C, CLDN5, WLS, EPN1, ANKRD9, VWF, CACNA1S, WBP2, TOLLIP, NHERF2, SHISA4, ROGDI, MYZAP, RXRA, PLXNA2, CCDC92, FXYD6, THRB,
RNASE1, MAOB, TOM1L2, WDR13, CRAT, PRKACA, CCDC149, RAMP3, TP53INP2, PDK2, C1orf115, PDGFB, ALDH2, LMTK1, SLC24A3, IQSEC2, DUSP3, GPRC5C, LYNX1, TNS1, NFIC, PINK1, ATP9A, CCM2L, NDRG2,
TSC22D1, ZNF703, PACS2, PVALB, BEND7, GABRD, ARPIN, EGFL7, ABLIM3, MYH14, TPPP3, DMTN, CAMK2B, ZNF358, RHOB, ARHGEF10L, LDHD, CHADL, FXYD1, HHATL, SNX21, RPH3AL, GPX3, BCAM, CUEDC1
